Organism: Homo sapiens
Source: miEAA, GO Annotations indirect mature

microRNAs (112):
hsa-miR-1-3p, hsa-miR-103a-3p, hsa-miR-106a-5p, hsa-miR-107, hsa-miR-10a-5p, hsa-miR-10b-5p, hsa-miR-1179, hsa-miR-122-5p, hsa-miR-1255a, hsa-miR-1255b-5p, hsa-miR-1277-5p, hsa-miR-1295b-3p, hsa-miR-1302, hsa-miR-148a-3p, hsa-miR-155-5p, hsa-miR-15a-5p, hsa-miR-15b-5p, hsa-miR-16-5p, hsa-miR-183-5p, hsa-miR-190a-3p, hsa-miR-195-5p, hsa-miR-206, hsa-miR-24-3p, hsa-miR-2467-3p, hsa-miR-26b-5p,
hsa-miR-3163, hsa-miR-3191-3p, hsa-miR-3202, hsa-miR-329-3p, hsa-miR-335-5p, hsa-miR-34a-5p, hsa-miR-362-3p, hsa-miR-365a-3p, hsa-miR-365b-3p, hsa-miR-3678-3p, hsa-miR-3907, hsa-miR-3909, hsa-miR-3924, hsa-miR-3941, hsa-miR-409-3p, hsa-miR-424-5p, hsa-miR-4263, hsa-miR-4283, hsa-miR-4298, hsa-miR-4302, hsa-miR-4310, hsa-miR-4509, hsa-miR-4524a-5p, hsa-miR-4524b-3p, hsa-miR-4524b-5p,
hsa-miR-4533, hsa-miR-4641, hsa-miR-4648, hsa-miR-4654, hsa-miR-4685-5p, hsa-miR-4744, hsa-miR-4769-5p, hsa-miR-4789-3p, hsa-miR-4789-5p, hsa-miR-4799-5p, hsa-miR-490-5p, hsa-miR-497-5p, hsa-miR-500a-5p, hsa-miR-5011-5p, hsa-miR-503-5p, hsa-miR-504-3p, hsa-miR-5187-5p, hsa-miR-539-5p, hsa-miR-541-3p, hsa-miR-5580-3p, hsa-miR-562, hsa-miR-568, hsa-miR-571, hsa-miR-576-5p, hsa-miR-603,
hsa-miR-606, hsa-miR-6072, hsa-miR-6079, hsa-miR-627-3p, hsa-miR-646, hsa-miR-6514-5p, hsa-miR-654-5p, hsa-miR-6728-5p, hsa-miR-6733-3p, hsa-miR-6758-3p, hsa-miR-6769a-5p, hsa-miR-6769b-5p, hsa-miR-6795-5p, hsa-miR-6798-5p, hsa-miR-6805-5p, hsa-miR-6821-5p, hsa-miR-6837-5p, hsa-miR-6838-5p, hsa-miR-6846-5p, hsa-miR-6847-3p, hsa-miR-6848-5p, hsa-miR-6852-3p, hsa-miR-6853-5p, hsa-miR-6887-5p, hsa-miR-6891-3p,
hsa-miR-7113-5p, hsa-miR-7157-5p, hsa-miR-8080, hsa-miR-8089, hsa-miR-8485, hsa-miR-892c-5p, hsa-miR-92a-2-5p, hsa-miR-92a-3p, hsa-miR-92b-3p, hsa-miR-92b-5p, hsa-miR-93-5p, hsa-miR-98-5p

microRNA set: glucose binding (GO:0005536)
